Organism: Homo sapiens
Source: Harmonizome dataset COSMIC Cell Line Gene Mutation Profiles (part 2 of 2)
Set type: cell line
Association: gene-cell line associations by mutation of gene in cell line
Measurement: gene mutation by data aggregation

Genes, continued:
MOV10L1, MPDZ, MPL, MPP2, MPP3, MPP7, MPZL2, MPZL3, MRC2, MRGPRE, MRGPRX1, MRGPRX2, MRGPRX4, MROH2A, MROH2B, MRPL36, MRPL48, MRPS26, MRPS27, MRPS35, MRPS5, MRRFP1, MRTFA, MS4A10, MS4A12,
MS4A15, MS4A3, MS4A4A, MS4A5, MSH2, MSH4, MSR1, MSRB3, MST1, MST1R, MSTN, MTA3, MTBP, MTCH1, MTCH2, MTCL1, MTDH, MTF1, MTHFD1L, MTMR4, MTMR7, MTMR8, MTNR1B, MTOR, MTUS2,
MUC1, MUC12, MUC15, MUC16, MUC17, MUC19, MUC2, MUC20, MUC3A, MUC3B, MUC4, MUC5AC, MUC5B, MUC6, MUC7, MUCL3, MUSK, MX1, MXRA5, MXRA7, MYBL2, MYBPC1, MYBPC2, MYBPC3, MYCBP2,
MYCBPAP, MYF5, MYF6, MYH1, MYH11, MYH13, MYH15, MYH2, MYH3, MYH4, MYH6, MYH7, MYH7B, MYH8, MYH9, MYL2, MYLK, MYMK, MYO10, MYO15A, MYO16, MYO18A, MYO18B, MYO1B, MYO1D,
MYO1F, MYO3A, MYO3B, MYO5A, MYO5B, MYO5C, MYO7A, MYO7B, MYO9A, MYOCD, MYOF, MYOM2, MYRIP, MYT1, MYT1L, N4BP2, N4BP2L2, NAA11, NAALADL2, NACA, NACAD, NACC2, NADK2, NAGLU, NAGPA,
NAIP, NALCN, NALF1, NALF2, NANOGP1, NAP1L2, NAPSA, NAT9, NAV2, NAV3, NBEA, NBEAL1, NBEAL2, NBPF10, NBPF3, NCAM1, NCAN, NCAPH, NCF1, NCKAP1, NCKAP1L, NCKAP5, NCKAP5L, NCLN, NCOA6,
NCOR2, NCR3LG1, NCSTN, NDC80, NDN, NDNF, NDOR1, NDST2, NDST3, NDST4, NDUFAF4, NDUFS1, NDUFS3, NEB, NEBL, NECAP1, NEFH, NEFM, NEK1, NEK10, NEK5, NELL1, NELL2, NEO1, NES,
NETO1, NETO2, NEU1, NEU2, NEUROD1, NEUROD4, NEXMIF, NF1, NFASC, NFAT5, NFATC1, NFATC4, NFE2, NFIB, NFKBIB, NFKBIL1, NFRKB, NFXL1, NGEF, NHERF2, NHLRC2, NHS, NID1, NIN, NINL,
NIPAL1, NIPAL4, NKAIN3, NKG7, NKRF, NKX2-3, NKX3-2, NLE1, NLGN4X, NLRC3, NLRC4, NLRC5, NLRP1, NLRP10, NLRP11, NLRP12, NLRP13, NLRP2, NLRP3, NLRP4, NLRP5, NLRP6, NLRP7, NLRP8, NLRP9,
NMD3, NME8, NMNAT1, NMNAT2, NMU, NMUR2, NNT, NOBOX, NOC2L, NOC3L, NOD1, NOL10, NOL4, NOL6, NOL7, NOM1, NOMO2, NOP14, NOP2, NOP53, NOP58, NOS1, NOS2, NOTCH1, NOTCH2NLA,
NOTCH3, NOTCH4, NOX1, NOX3, NOX4, NOXRED1, NPAS1, NPAS3, NPAS4, NPBWR2, NPC1L1, NPHP3, NPHS1, NPHS2, NPIPB15, NPLOC4, NPM1, NPNT, NPR1, NPR3, NPS, NPSR1, NPY1R, NPY2R, NPY4R,
NPY5R, NQO1, NR1H4, NR4A2, NRAP, NRCAM, NRDC, NRG1, NRG3, NRIP1, NRXN1, NRXN3, NSD1, NSD2, NSL1, NSMCE3, NSUN3, NSUN5, NSUN7, NT5C1A, NT5C3B, NTF3, NTM, NTN4, NTNG1,
NTRK1, NTRK3, NTSR2, NUP210L, NWD1, NXF3, NXF5, NXN, NXPE4, NYAP2, NYNRIN, OAS3, OASL, OAZ2, OBSCN, OCM2, ODAD2, ODAM, ODC1, OFCC1, OGDHL, OLFM3, OLFML3, ONECUT3, OPHN1,
OPLAH, OPN3, OPRK1, OPRL1, OPRM1, OPRPN, OPTC, OR10A2, OR10A3, OR10A5, OR10A6, OR10AG1, OR10G3, OR10G7, OR10H1, OR10H2, OR10H3, OR10H5, OR10J3, OR10J5, OR10K1, OR10Q1, OR10R2, OR10S1, OR10Z1,
OR11A1, OR13C2, OR13C3, OR13C8, OR13D1, OR13F1, OR13G1, OR13J1, OR14A2, OR14J1, OR14K1, OR1A1, OR1C1, OR1D5, OR1I1, OR1J1, OR1J2, OR1J4, OR1L1, OR1N1, OR1N2, OR1S1, OR1S2, OR2A12, OR2A2,
OR2A25, OR2A5, OR2AP1, OR2AT4, OR2B11, OR2B2, OR2C1, OR2C3, OR2F1, OR2F2, OR2G3, OR2H1, OR2J3, OR2K2, OR2L1P, OR2L2, OR2L3, OR2M5, OR2T2, OR2T27, OR2T33, OR2W1, OR4A15, OR4A16, OR4A47,
OR4B1, OR4C16, OR4C3, OR4C46, OR4C5, OR4C6, OR4D1, OR4D2, OR4D6, OR4K1, OR4K2, OR4K5, OR4L1, OR4M1, OR4M2, OR4N2, OR4N4, OR4N5, OR4Q3, OR4S2, OR51A2, OR51A7, OR51B4, OR51B5, OR51E1,
OR51E2, OR51F1, OR51H1, OR51I1, OR51J1, OR51M1, OR51Q1, OR51S1, OR51T1, OR52A1, OR52A5, OR52B6, OR52E6, OR52I2, OR52J3, OR52K1, OR52K2, OR52L1, OR52M1, OR52N1, OR52N4, OR52N5, OR56B1, OR56B4, OR5A1,
OR5A2, OR5AP2, OR5AU1, OR5B12, OR5B17, OR5B3, OR5D13, OR5F1, OR5H2, OR5H6, OR5I1, OR5J2, OR5L2, OR5V1, OR6A2, OR6B1, OR6B2, OR6K3, OR6N2, OR6P1, OR6Q1, OR6T1, OR6V1, OR7A5, OR7D4,
OR7E24, OR7E5P, OR7G1, OR7G2, OR7G3, OR8A1, OR8B3, OR8D4, OR8H3, OR8K1, OR8K3, OR8S1, OR8U1, OR8U3, OR9A2, OR9G1, OR9I1, OR9K2, OR9Q1, OR9Q2, ORMDL1, ORMDL2, OSBP2, OSBPL7, OSM,
OSMR, OSR2, OTOF, OTOG, OTOGL, OTOL1, OTOP1, OTUD6A, OTX1, OVCH1, OVGP1, P2RY10, P3H2, P3H3, PACRG, PACS1, PACS2, PACSIN2, PADI4, PAK3, PAK5, PALD1, PALLD, PALMD, PAMR1,
PANX2, PANX3, PAPOLA, PAPOLB, PAPPA, PAPPA2, PAPSS1, PAPSS2, PARD3, PARD3B, PARL, PARP12, PARP8, PARVG, PASD1, PATJ, PAWR, PAX2, PAX4, PAX5, PAX7, PBX2, PBX3, PCDH1, PCDH11X,
PCDH11Y, PCDH15, PCDH18, PCDH19, PCDH8, PCDH9, PCDHA1, PCDHA11, PCDHA12, PCDHA13, PCDHA2, PCDHA3, PCDHA4, PCDHA5, PCDHA6, PCDHAC1, PCDHAC2, PCDHB1, PCDHB10, PCDHB12, PCDHB14, PCDHB15, PCDHB16, PCDHB2, PCDHB3,
PCDHB4, PCDHB5, PCDHB6, PCDHB7, PCDHB8, PCDHG@, PCDHGA1, PCDHGA12, PCDHGA2, PCDHGA3, PCDHGA4, PCDHGA5, PCDHGA7, PCDHGA8, PCDHGB2, PCDHGB3, PCDHGB4, PCDHGB6, PCED1B, PCF11, PCLO, PCNP, PCNT, PCNX1, PCNX2,
PCSK1, PCSK5, PDCD11, PDE11A, PDE1A, PDE1C, PDE2A, PDE3A, PDE3B, PDE4A, PDE4DIP, PDE5A, PDE6B, PDE6C, PDE8A, PDGFB, PDGFD, PDGFRB, PDHA2, PDHX, PDIA4, PDK2, PDLIM1, PDP2, PDPR,
PDS5B, PDXDC2P-NPIPB14P, PDZD2, PDZK1IP1, PDZRN3, PDZRN4, PEAR1, PEG3, PELP1, PEMT, PENK, PEX5L, PFKFB1, PFKFB3, PFKP, PGAP1, PGAP6, PGLYRP2, PGM1, PGM2L1, PGM5, PHACTR1, PHACTR3, PHF1, PHF12,
PHKA1, PHKA2, PHKB, PHLDB2, PHRF1, PHTF1, PHYH, PHYHD1, PI15, PI16, PI3, PI4KA, PI4KB, PIAS3, PICK1, PIGG, PIGN, PIGR, PIGX, PIK3C2A, PIK3C2G, PIK3CD, PIK3CG, PIK3IP1, PILRA,
PIP, PIP5K1C, PITPNC1, PITPNM2, PITRM1, PIWIL3, PIWIL4, PJA2, PKD1L1, PKD1L3, PKD2, PKD2L1, PKDREJ, PKHD1, PKHD1L1, PKM, PKN1, PKN3, PKP1, PKP2, PKP4, PLA2G1B, PLA2G2F, PLA2G4E, PLA2G7,
PLA2R1, PLAG1, PLAU, PLB1, PLCB1, PLCB2, PLCB3, PLCB4, PLCD3, PLCE1, PLCG2, PLCH1, PLCH2, PLCL2, PLCXD2, PLCXD3, PLCZ1, PLEC, PLEKHA3, PLEKHA5, PLEKHA6, PLEKHA7, PLEKHD1, PLEKHG1, PLEKHG5,
PLEKHG6, PLEKHH1, PLEKHM1, PLEKHM2, PLEKHM3, PLIN1, PLIN3, PLIN5, PLPPR4, PLS1, PLVAP, PLXDC2, PLXNA1, PLXNA2, PLXNA4, PLXNB1, PLXNC1, PLXND1, PM20D2, PMCH, PML, PMPCA, PMS1, PMVK, PNLDC1,
PNLIP, PNLIPRP3, PNMA2, PNMA5, PNP, PNPLA1, PNPLA5, PNPLA6, PODN, PODNL1, POGZ, POLDIP3, POLE, POLG2, POLI, POLK, POLL, POLQ, POLR1A, POLR2A, POLR3D, POM121, POM121L12, POM121L2, POM121L4P,
PON2, POSTN, POTEC, POTED, POTEE, POTEF, POTEG, POTEJ, POTEM, POU5F1, POU5F1B, POU6F2, PPARA, PPARG, PPARGC1A, PPFIA2, PPFIA4, PPIB, PPM1J, PPP1CC, PPP1R12B, PPP1R16B, PPP1R21, PPP1R3A, PPP1R42,
PPP1R9A, PPP2R2B, PPP2R2C, PPP2R3A, PPP3CC, PPP4R1, PPP4R4, PPP6R1, PPP6R2, PPRC1, PRAME, PRAMEF1, PRAMEF11, PRAMEF2, PRAMEF22, PRB1, PRB3, PRB4, PRDM16, PRDM2, PRDM5, PRDM6, PRDM7, PRDM9, PRELP,
PREX1, PREX2, PRIM2, PRKACB, PRKCQ, PRKD2, PRKDC, PRKG1, PRKN, PRLHR, PRLR, PRM2, PRMT5, PRMT7, PRMT9, PROK2, PROM2, PROP1, PRPH, PRPSAP1, PRR12, PRR14L, PRR23A, PRR23B, PRR23C,
PRR5, PRR5-ARHGAP8, PRRX2, PRSS1, PRSS16, PRSS2, PRSS36, PRSS45P, PRSS50, PRSS55, PRSS58, PRUNE2, PRX, PSD, PSD2, PSEN2, PSG1, PSG11, PSG2, PSG3, PSG6, PSG8, PSKH2, PSMC6, PSMD4,
PSME4, PTCD3, PTCH1, PTCH2, PTCHD1, PTCHD3, PTGER3, PTGER4, PTGES3L-AARSD1, PTGFRN, PTGR1, PTGR3, PTGS1, PTK2, PTK2B, PTPN14, PTPN22, PTPN23, PTPN5, PTPRB, PTPRD, PTPRE, PTPRG, PTPRJ, PTPRK,
PTPRN, PTPRN2, PTPRQ, PTPRS, PTPRT, PTPRU, PTX4, PUM3, PXDN, PXDNL, PXYLP1, PYCR1, PYGM, PYGO1, PYROXD2, PZP, QRFP, QRICH2, QSER1, QSOX1, RAB11B, RAB11FIP4, RAB19, RAB27B, RAB31,
RAB3B, RAB3IL1, RAB40B, RAB6C, RACK1, RAD18, RAD21L1, RAET1E, RAF1, RAG2, RAI1, RAI14, RALBP1, RALGAPA1, RALGAPA2, RALGAPB, RALGDS, RAMP3, RANBP17, RANBP6, RAP1GAP, RAPGEF1, RAPGEF3, RAPGEF4, RAPGEF5,
RARB, RASA2, RASA3, RASAL2, RASD2, RASEF, RASGEF1C, RASGRP1, RASGRP2, RASGRP4, RASSF4, RASSF6, RASSF9, RAVER2, RBAK, RBFOX1, RBL2, RBM11, RBM12B, RBM17, RBM18, RBM19, RBM20, RBM4, RBM44,
RBM46, RBM47, RBMXL3, RBP3, RBP5, RBSN, RCOR2, RCSD1, RCVRN, RD3, RDH16, RECK, REEP1, REEP2, REG1A, RELL2, RELN, REP15, REPIN1, REPS1, RER1, RERGL, RETREG3, REV3L, REXO1,
RFPL1, RFPL2, RFPL4A, RFX4, RFX6, RFX7, RGL1, RGMA, RGPD3, RGPD4, RGS12, RGS16, RGS17, RGS18, RGS22, RGS5, RGS6, RGS8, RGS9, RHBDL3, RHCE, RHO, RHOU, RIC3, RICTOR,
RIMBP2, RIMKLB, RIMS1, RIMS3, RIMS4, RIN2, RIN3, RIPOR2, RIPOR3, RIPPLY3, RLF, RMDN2, RNASE2, RNASE4, RNF103, RNF128, RNF166, RNF180, RNF182, RNF215, RNF216, RNF25, ROBO1, ROBO2, ROBO3,
ROCK2, ROR2, RORC, ROS1, RP1, RP1L1, RPA3, RPH3A, RPL10L, RPL32, RPP40, RPRD2, RPS6KA6, RPS6KB1, RPS9, RPTN, RPTOR, RREB1, RRP1B, RRP7A, RSPH14, RSPH6A, RSPO1, RSPO2, RSPO4,
RTEL1, RTL1, RTL3, RTL4, RTN4RL1, RTP1, RTTN, RUBCN, RUBCNL, RUFY3, RUFY4, RUNDC1, RUNX1T1, RUSC2, RUVBL2, RXFP1, RXFP2, RYK, RYR1, RYR2, RYR3, S1PR4, SAA4, SACK1A, SACK1C,
SACK1E, SACK1H, SACS, SAG, SALL1, SALL2, SAMD12, SAMD14, SAMD3, SAMD7, SAMD9, SAMD9L, SAP130, SARAF, SART1, SASH1, SAXO1, SAXO6, SBF2, SBNO2, SC5D, SCAF11, SCAF8, SCAND3, SCAPER,
SCCPDH, SCD5, SCG2, SCG3, SCGB1A1, SCIN, SCML4, SCN10A, SCN11A, SCN1A, SCN2A, SCN3A, SCN4A, SCN5A, SCN7A, SCN9A, SCNN1A, SCNN1B, SCNN1D, SCNN1G, SCO1, SCRIB, SCRN1, SCUBE1, SCUBE3,
SCYL3, SDHC, SDK1, SDK2, SDR16C5, SDR42E1, SDS, SEC14L4, SEC14L5, SEC16A, SEC22C, SEC23A, SEC23IP, SEC24A, SEC31B, SELE, SELENBP1, SELL, SEMA3A, SEMA3E, SEMA3G, SEMA4B, SEMA4C, SEMA5A, SEMA6B,
SEMA6C, SEMA6D, SEMG1, SENP8, SEPTIN5, SERHL2, SERPINA1, SERPINA10, SERPINA12, SERPINA2, SERPINA3, SERPINA4, SERPINA6, SERPINB11, SERPINB12, SERPINB3, SERPINB4, SERPINE2, SERPINI1, SEZ6L, SEZ6L2, SF1, SF3B4, SFTA3, SFTPD,
SFXN2, SGCE, SGCZ, SGIP1, SGK2, SGSM1, SH2D3A, SH2D4A, SH2D6, SH3BP1, SH3BP4, SH3BP5, SH3GL2, SH3GL3, SH3RF2, SHANK1, SHANK3, SHARPIN, SHC3, SHKBP1, SHQ1, SHROOM2, SHROOM3, SI, SIDT1,
SIGLEC1, SIGLEC10, SIGLEC11, SIGLEC12, SIGLEC5, SIGLEC6, SIM1, SIPA1L2, SIPA1L3, SIRT2, SIX1, SIX6, SKA2P1, SKA3, SKAP1, SLAIN1, SLAMF7, SLAMF8, SLC10A6, SLC10A7, SLC12A1, SLC12A2, SLC12A3, SLC12A6, SLC12A8,
SLC13A2, SLC13A3, SLC15A2, SLC15A3, SLC15A5, SLC16A14, SLC16A2, SLC17A2, SLC17A3, SLC17A6, SLC19A3, SLC1A2, SLC1A3, SLC1A6, SLC1A7, SLC22A10, SLC22A12, SLC22A13, SLC22A14, SLC22A15, SLC22A2, SLC22A23, SLC22A24, SLC22A25, SLC22A3,
SLC22A6, SLC22A7, SLC22A8, SLC22A9, SLC23A2, SLC24A2, SLC25A12, SLC25A18, SLC25A23, SLC25A25, SLC25A28, SLC25A35, SLC25A44, SLC25A48, SLC25A51, SLC25A52, SLC26A10P, SLC26A3, SLC26A4, SLC26A5, SLC26A6, SLC26A9, SLC27A2, SLC27A4, SLC28A1,
SLC28A2, SLC28A3, SLC29A3, SLC2A10, SLC2A2, SLC30A10, SLC34A1, SLC34A2, SLC35F3, SLC35F4, SLC36A3, SLC37A1, SLC38A1, SLC38A10, SLC38A4, SLC38A5, SLC38A8, SLC39A12, SLC39A6, SLC3A2, SLC40A1, SLC41A3, SLC43A2, SLC44A1, SLC44A2,
SLC44A4, SLC44A5, SLC46A1, SLC46A3, SLC4A1, SLC4A10, SLC4A3, SLC4A4, SLC4A5, SLC4A8, SLC4A9, SLC52A2, SLC52A3, SLC5A11, SLC5A12, SLC5A3, SLC5A4, SLC5A5, SLC5A6, SLC5A7, SLC5A8, SLC5A9, SLC60A2, SLC66A3, SLC6A11,
SLC6A19, SLC6A2, SLC6A20, SLC6A3, SLC6A5, SLC6A9, SLC7A11, SLC7A13, SLC7A14, SLC7A2, SLC7A9, SLC8A3, SLC9A1, SLC9A4, SLC9A5, SLC9A6, SLC9A7, SLC9C1, SLC9C2, SLCO1A2, SLCO1B3, SLCO1B7, SLCO1C1, SLCO2A1, SLCO3A1,
SLCO6A1, SLF1, SLF2, SLFN12L, SLIT1, SLIT2, SLIT3, SLITRK1, SLITRK3, SLITRK5, SLX4, SMAD9, SMAP1, SMARCA2, SMARCAL1, SMARCC2, SMC1A, SMC1B, SMG1, SMG6, SMO, SMOC1, SMPD3, SMR3B, SMTNL1,
SMYD1, SNAI1, SNAP91, SNCB, SNED1, SNPH, SNRNP200, SNRNP48, SNRPA1, SNRPN, SNTG1, SNTG2, SNX14, SNX20, SNX29P2, SNX33, SNX9, SOBP, SOHLH1, SORBS1, SORBS2, SORCS1, SORCS2, SORCS3, SORL1,
SOS2, SOX10, SOX2, SP100, SP140, SP140L, SPAG11A, SPAG11B, SPAG17, SPAG8, SPAG9, SPAM1, SPARCL1, SPAST, SPATA12, SPATA13, SPATA17, SPATA18, SPATA19, SPATA3, SPATA31A6, SPATA31D1, SPATA31D4, SPATA6L, SPATA7,
SPATC1, SPATS1, SPDYE4, SPEF2, SPEG, SPEN, SPG7, SPHKAP, SPINK5, SPINK7, SPINT1, SPINT3, SPINT4, SPOCK3, SPON1, SPOP, SPOPL, SPP2, SPRR2D, SPRR3, SPTA1, SPTB, SPTBN2, SPTBN4, SPTLC3,
SRCAP, SRGAP3, SRP68, SRRM2, SRRT, SSBP2, SSBP3, SSTR3, SSU72, SSX2IP, ST18, ST3GAL2, ST6GAL2, ST8SIA2, ST8SIA3, ST8SIA6, STAB1, STAB2, STAG3, STAM, STARD10, STARD13, STARD3, STARD6, STARD9,
STAT2, STEAP4, STIL, STIM1, STK11IP, STK31, STK36, STK38, STON2, STOX2, STRC, STRIP1, STRN, STS, STX18, STX19, STXBP1, STXBP2, STXBP3, STXBP4, STXBP5, STXBP5L, STYK1, STYXL2, SUGP1,
SULT1A2, SULT1C3, SULT2B1, SULT4A1, SULT6B1, SUN3, SUN5, SUPT16H, SUPT20H, SUPT7L, SUSD2, SV2B, SVOPL, SYCE1, SYCE1L, SYCP1, SYN2, SYN3, SYNDIG1, SYNE1, SYNE2, SYNJ1, SYNJ2, SYNM, SYNPO,
SYNPO2, SYNRG, SYPL2, SYT10, SYT14, SYT15, SYT17, SYT8, SYT9, SYTL2, TACC2, TACR1, TACR3, TAF1A, TAF1B, TAF1C, TAF1L, TAF4, TAFA1, TAGAP, TALDO1, TANK, TAS1R1, TAS1R2, TAS2R31,
TAS2R38, TAS2R39, TAS2R4, TAS2R41, TATDN2, TATDN3, TBC1D14, TBC1D17, TBC1D21, TBC1D22B, TBC1D30, TBC1D4, TBC1D8B, TBCD, TBK1, TBL3, TBX10, TBX15, TBXA2R, TC2N, TCAF2, TCF4, TCF7L1, TCF7L2, TCHHL1,
TCL1B, TCN2, TCTN2, TDH, TDP1, TDP2, TDRD10, TDRD6, TDRD9, TEAD2, TECRL, TECTA, TECTB, TEK, TEKT1, TEKTL1, TENM1, TENM2, TENM4, TERT, TESK1, TESK2, TET2, TET3, TEX11,
TEX15, TEX2, TEX264, TEX9, TF, TFAP2A, TFAP2C, TFCP2, TFE3, TFPI, TFPI2, TFR2, TG, TGFB1I1, TGFBI, TGFBR3, TGM1, TGM2, TGM4, TGM5, THBS1, THBS4, THEM5, THEMIS, THOC6,
THRB, THSD4, THSD7A, THSD7B, TIAM1, TIAM2, TICAM1, TIE1, TIGD4, TIGD7, TIGIT, TIMELESS, TIMM17A, TINAG, TIPE2, TJP3, TKT, TLE1, TLE2, TLL1, TLL2, TLN1, TLN2, TLR2, TLR3,
TLR4, TLR5, TLR7, TLR8, TM4SF18, TM9SF3, TMBIM6, TMC1, TMC2, TMC4, TMC5, TMC6, TMC8, TMCO5A, TMEM128, TMEM132A, TMEM132B, TMEM132C, TMEM132D, TMEM150B, TMEM156, TMEM176A, TMEM200A, TMEM200C, TMEM218,
TMEM225, TMEM231, TMEM270, TMEM37, TMEM39A, TMEM39B, TMEM40, TMEM43, TMEM45B, TMEM52, TMEM59L, TMEM63C, TMEM71, TMEM82, TMEM87A, TMEM94, TMIGD2, TMOD4, TMPO, TMPRSS11B, TMPRSS11F, TMPRSS6, TMPRSS7, TMPRSS9, TMTC4,
TNC, TNF, TNFAIP2, TNFRSF17, TNFRSF18, TNFRSF4, TNFRSF8, TNFSF10, TNFSF15, TNFSF8, TNIK, TNIP2, TNIP3, TNMD, TNN, TNNI2, TNNI3K, TNNT3, TNR, TNRC18, TNRC6B, TNRC6C, TNS1, TNS3, TNS4,
TNXB, TOGARAM1, TOR1AIP2, TP53, TP53I11, TPBG, TPH2, TPK1, TPM2, TPPP2, TPRA1, TPSD1, TPST2, TPTE, TPTE2, TRAF1, TRAF3, TRAIP, TRANK1, TRAPPC9, TREML4, TRERF1, TRHDE, TRHR, TRIM10,
TRIM21, TRIM22, TRIM38, TRIM39, TRIM42, TRIM46, TRIM49B, TRIM55, TRIM56, TRIM58, TRIM64C, TRIM66, TRIM67, TRIM71, TRIO, TRIP11, TRIP12, TRIP13, TRMT44, TRPC3, TRPC4, TRPC5, TRPC7, TRPM1, TRPM2,
TRPM3, TRPM4, TRPM6, TRPM7, TRPS1, TRPT1, TRPV6, TRRAP, TSC2, TSEN2, TSFM, TSGA10, TSHZ1, TSHZ2, TSHZ3, TSKS, TSNAXIP1, TSPAN11, TSPAN13, TSPAN15, TSPAN19, TSPAN2, TSPAN33, TSPAN8, TSPEAR,
TSSC4, TTBK1, TTC21A, TTC22, TTC28, TTC3, TTC6, TTF2, TTK, TTLL10, TTLL12, TTLL6, TTLL9, TTN, TTYH1, TUBA3C, TUBA3D, TUBA3E, TUBAL3, TUBB, TUBB7P, TUBE1, TUBGCP3, TUBGCP6, TULP4,
TUSC3, TVP23C, TXLNB, TXN2, TXNRD1, TYK2, TYMS, TYRP1, TYW1, U2AF1L4, UAP1, UBA2, UBA3, UBAC1, UBAC2, UBAP2L, UBASH3A, UBE2K, UBE4A, UBIAD1, UBL7, UBN1, UBQLN3, UBQLN4, UBR4,
UBR5, UBR7, UCP1, UFC1, UFD1, UGT1A1, UGT1A10, UGT1A3, UGT1A4, UGT1A5, UGT1A6, UGT1A7, UGT1A8, UGT1A9, UGT2A1, UGT2A3, UGT2B11, UGT2B15, UGT2B28, UGT3A1, UGT3A2, ULK1, ULK3, ULK4, UMODL1,
UNC13A, UNC13C, UNC45B, UNC5B, UNC5C, UNC5CL, UNC5D, UNC79, UNC80, UNK, UNKL, UPB1, UPF3B, UPK1A, UPK1B, UPK3A, UQCRC2, URB1, URGCP, UROC1, USF3, USH1C, USH1G, USH2A, USHBP1,
USP13, USP18, USP19, USP20, USP29, USP31, USP32, USP34, USP40, USP43, USP47, USP54, USP6, USP7, USP8, USPL1, UTP4, UTP6, UTRN, VAC14, VAMP4, VAV1, VAV2, VAV3, VCAM1,
VCAN, VCL, VCP, VCX3B, VDR, VENTX, VEZF1, VEZT, VGLL1, VGLL3, VIL1, VIM, VIPR1, VIRMA, VIT, VMA12, VMP1, VNN2, VPS13A, VPS13B, VPS13D, VPS25, VPS36, VPS37B, VPS8,
VRK2, VRTN, VSIG10, VSTM4, VSX2, VTCN1, VWA2, VWA3A, VWA3B, VWA8, VWCE, VWDE, VWF, WASF3, WDFY3, WDFY4, WDR1, WDR11, WDR17, WDR35, WDR48, WDR49, WDR53, WDR59, WDR83,
WDR87, WDR88, WDR93, WDR97, WFDC1, WFDC8, WFDC9, WFS1, WHR1, WIPF2, WIPF3, WNK2, WNK4, WNT2, WNT2B, WNT3, WNT3A, WNT5A, WNT7A, WNT8B, WNT9A, WSCD1, WSCD2, WWP2, XAB2,
XDH, XIRP1, XIRP2, XKR3, XKR4, XKR5, XKR6, XPC, XPO6, XYLT1, YIPF1, YIPF7, YLPM1, YPEL4, YTHDC1, YTHDF1, ZBBX, ZBED4, ZBP1, ZBTB17, ZBTB22, ZBTB24, ZBTB44, ZBTB46, ZBTB47,
ZBTB49, ZC2HC1B, ZC3H12B, ZC3H4, ZC3H6, ZC3H7A, ZCCHC17, ZCCHC2, ZCCHC4, ZCCHC7, ZCWPW2, ZDBF2, ZDHHC1, ZDHHC11, ZDHHC20, ZDHHC7, ZEB2, ZFHX2, ZFHX4, ZFP2, ZFP36L1, ZFP41, ZFP42, ZFP90, ZFPM2,
ZFR2, ZFX, ZFYVE19, ZFYVE9, ZG16B, ZIC4, ZIM2, ZKSCAN1, ZKSCAN2, ZMAT2, ZNF107, ZNF117, ZNF132, ZNF135, ZNF14, ZNF18, ZNF181, ZNF189, ZNF208, ZNF211, ZNF213, ZNF227, ZNF232, ZNF233, ZNF234,
ZNF252P, ZNF260, ZNF277, ZNF28, ZNF280D, ZNF283, ZNF285, ZNF286A, ZNF287, ZNF292, ZNF296, ZNF300, ZNF318, ZNF32, ZNF322P1, ZNF331, ZNF334, ZNF335, ZNF33A, ZNF343, ZNF354A, ZNF354B, ZNF382, ZNF385B, ZNF385D,
ZNF408, ZNF420, ZNF423, ZNF432, ZNF438, ZNF439, ZNF44, ZNF440, ZNF470, ZNF474, ZNF479, ZNF483, ZNF490, ZNF493, ZNF496, ZNF502, ZNF506, ZNF507, ZNF512B, ZNF516, ZNF517, ZNF518A, ZNF521, ZNF526, ZNF527,
ZNF534, ZNF536, ZNF556, ZNF560, ZNF573, ZNF574, ZNF579, ZNF585B, ZNF600, ZNF608, ZNF609, ZNF615, ZNF616, ZNF623, ZNF644, ZNF648, ZNF652, ZNF665, ZNF676, ZNF677, ZNF679, ZNF683, ZNF689, ZNF697, ZNF700,
ZNF705G, ZNF711, ZNF713, ZNF716, ZNF721, ZNF729, ZNF730, ZNF732, ZNF737, ZNF77, ZNF774, ZNF786, ZNF799, ZNF804A, ZNF804B, ZNF808, ZNF813, ZNF83, ZNF831, ZNF845, ZNF852, ZNF860, ZNF862, ZNF98, ZNF99,
ZNFX1, ZNG1B, ZPBP2, ZPLD1, ZRANB3, ZSCAN1, ZSCAN10, ZSCAN12, ZSCAN23, ZSCAN30, ZSCAN4, ZSCAN5B, ZSCAN5DP, ZSWIM3, ZSWIM4, ZSWIM5, ZSWIM6, ZWILCH, ZYX, ZZEF1

Gene list: SW684
disease: fibrosarcoma (Cell Line Ontology, CLO_0009198)
